embryonic pars intercerebralis
Drosophila melanogaster, Alliance of Genome Resources curated wild-type expression

Pars intercerebralis of the late embryo that develops from the pars intercerebralis primordium. From stage 15, the primordia of both hemispheres merge at the midline.

Identifier: FBbt:00005667
Synonyms: embryonic central brain pars intercerebralis
Parent terms: is a pars intercerebralis; is a anterior ectoderm derivative; part of embryonic central brain

Genes expressed here (32):
- CG4213 (uncharacterized protein): (embryonic stage 13, RNA in situ); (embryonic stage 15, RNA in situ); 2 more
- CG44774 (uncharacterized protein): (embryonic stage 15, RNA in situ); (embryonic stage 16, RNA in situ); 2 more
- CG30116 (uncharacterized protein): (embryonic stage 13, RNA in situ); (embryonic stage 14, RNA in situ); 2 more
- Hsp27 (Heat shock protein 27): (embryonic stage 15, RNA in situ); (embryonic stage 13, RNA in situ); 2 more
- E(spl)mgamma-HLH (Enhancer of split mgamma, helix-loop-helix): (embryonic stage 15, RNA in situ); (embryonic stage 16, RNA in situ); 2 more
- comm2 (comm2): (embryonic stage 13, RNA in situ); (embryonic stage 15, RNA in situ); 2 more
- CG1663 (uncharacterized protein): (embryonic stage 15, RNA in situ); (embryonic stage 13, RNA in situ); 2 more
- uzip (unzipped): (embryonic stage 15, RNA in situ); (embryonic stage 13, RNA in situ); 2 more
- dmrt99B (doublesex-Mab related 99B): (embryonic stage 16, RNA in situ); (embryonic stage 13, RNA in situ); 2 more
- Fas2 (Fasciclin 2): (embryonic stage 16, immunohistochemistry) PMID:11731450; (embryonic stage 15, immunohistochemistry) PMID:11731450; 1 more
- bib (big brain): (embryonic stage 16, RNA in situ); (embryonic stage 13, RNA in situ); 2 more
- CG42342 (uncharacterized protein): (embryonic stage 15, RNA in situ); (embryonic stage 14, RNA in situ); 2 more
- L (Lobe): (embryonic stage 13, RNA in situ); (embryonic stage 16, RNA in situ); 2 more
- CG4476 (uncharacterized protein): (embryonic stage 16, RNA in situ); (embryonic stage 13, RNA in situ); 2 more
- timeout (timeout): (embryonic stage 15, RNA in situ); (embryonic stage 16, RNA in situ); 2 more
- E(spl)m7-HLH (Enhancer of split m7, helix-loop-helix): (embryonic stage 14, RNA in situ); (embryonic stage 15, RNA in situ); 2 more
- Optix (optix): (embryonic stage 16, RNA in situ); (embryonic stage 14, RNA in situ); 2 more
- RnrL (Ribonucleoside diphosphate reductase large subunit): (embryonic stage 16, RNA in situ); (embryonic stage 15, RNA in situ); 2 more
- fd102C (forkhead domain 102C): (embryonic stage 16, RNA in situ); (embryonic stage 13, RNA in situ); 2 more
- Faa (Fumarylacetoacetase): (embryonic stage 13, RNA in situ); (embryonic stage 14, RNA in situ); 2 more
- E(spl)mdelta-HLH (Enhancer of split mdelta, helix-loop-helix): (embryonic stage 16, RNA in situ); (embryonic stage 13, RNA in situ); 2 more
- E(spl)m8-HLH (Enhancer of split m8, helix-loop-helix): (embryonic stage 15, RNA in situ); (embryonic stage 13, RNA in situ); 2 more
- Sulf1 (Sulfated): (embryonic stage 16, RNA in situ); (embryonic stage 14, RNA in situ); 2 more
- Vsx1 (Visual system homeobox 1): (embryonic stage, immunohistochemistry) PMID:18723351; (embryonic stage 14, RNA in situ); 3 more
- HLH4C (Helix loop helix protein 4C): (embryonic stage 14, RNA in situ); (embryonic stage 15, RNA in situ); 2 more
- PolD1 (DNA polymerase delta subunit 1): (embryonic stage 15, RNA in situ); (embryonic stage 13, RNA in situ); 2 more
- TfAP-2 (Transcription factor AP-2): (embryonic stage 13, RNA in situ); (embryonic stage 14, RNA in situ); 2 more
- S (Star): (embryonic stage 15, RNA in situ); (embryonic stage 14, RNA in situ); 2 more
- btd (buttonhead): (embryonic stage 14, RNA in situ); (embryonic stage 16, RNA in situ); 2 more
- Sirup (Starvation-upregulated protein): (embryonic stage 13, RNA in situ); (embryonic stage 14, RNA in situ); 2 more
- dati (datilografo): (embryonic stage 16, RNA in situ); (embryonic stage 15, RNA in situ); 2 more
- trbl (tribbles): (embryonic stage 16, RNA in situ); (embryonic stage 15, RNA in situ); 2 more
